# sensitive to monensin

Organism: Schizosaccharomyces pombe
Source: PomBase single-locus phenotype annotations

A phenotype observed in the vegetative growth phase of the life cycle in which cells show increased sensitivity to monensin. Cells stop growing (and may die) at a concentration of monensin that allows wild type cells to grow.

Genes whose perturbation gives this phenotype (1):
- vma1 (V-type ATPase V1 domain-containing subunit A): vma1delta (deletion, cell growth assay) PMID:23521895

Identifier: FYPO:0003878
Synonyms: hypersensitive to monensin; sensitive to monensin during vegetative growth
Parent terms: is a increased sensitivity to chemical during vegetative growth
